# MAPK signaling pathway

Organism: Drosophila melanogaster
Source: FlyEnrichr library KEGG 2019
Set type: genes taking part in a curated pathway

Genes (65):
alph, aop, aos, Ask1, Atf-2, boss, Btk, csw, CYLD, Dok, dpp, drk, Dsor1, ebi, edl, eff, Egfr, egr, fs(1)N, gro, hep, hid, Jra, kay, kek1,
ksr, lic, lz, Mef2, Mekk1, Mkk4, msk, msn, Mtl, mts, peb, phyl, pnt, pros, PTP-ER, puc, Raf, raw, RhoL, sev, Shark, Shc, sina, sinah, slpr,
Sod2, Sos, spi, Src42A, Src64B, sty, Tak1, Takl1, Takl2, tll, Traf6, trk, ttk, vap, wgn
